Gene set: spinal rigidity
Species: Homo sapiens
Database: Harmonizome dataset HPO Gene-Disease Associations
Description: Reduced ability to move the vertebral column with a resulting limitation of neck and trunk flexion. (Human Phenotype Ontology, HP_0003306)
Link: http://compbio.charite.de/hpoweb/showterm?id=HP:0003306
Set type: phenotype
Association: gene-phenotype associations by mapping disease genes to disease phenotypes
Measurement: association by data aggregation

Genes (17):
MGME1, CAVIN1, COL6A2, NEB, POMT1, COL6A3, SELENON, HSPG2, FKTN, FHL1, ACTA1, LMNA, POMT2, BAG3, ACVR1, TNPO3, COL6A1
